microRNA set: Signaling by Hedgehog
Species: Homo sapiens
Database: miEAA, miRPathDB Reactome mature

microRNAs (8):
hsa-miR-186-5p hsa-miR-4643 hsa-miR-331-3p hsa-miR-100-5p hsa-miR-378a-3p hsa-miR-1246 hsa-miR-653-5p hsa-miR-324-5p
